Organism: Homo sapiens
Source: MSigDB 2026.2.Hs, Human Phenotype Ontology

Members (7):
CTNNB1 FZD4 LRP5 LRP6 NDP TSPAN12 ZNF408

Gene list: HP_FALCIFORM_RETINAL_FOLD
Falciform retinal fold. An area of the retina that is buckled so that a sector-shaped sheet of retina lies in front of the normal retina. This feature is of congenital onset. [https://orcid.org/0000-0002-0736-9199]
Exact source: HP:0001493
